Gene list: regulation of non-canonical Wnt signaling pathway (GO:2000050)
Species: Danio rerio
Database: FishEnrichr library GO Biological Process GeneRIF
Set type: genes linked to the term through PubMed papers that mention both

Genes (22):
znf703 eaf2 gpc4 ptk7b nkd1 sox3 sox2 gsk3ba wnt4 ccr7 cdh2 nkd2a sox19b wnt11 prickle1a wls wnt9a zic3 eaf1 wnt5b ctnnb1 sox19a
